3a,6b,7b,12b-Tetrahydroxy-5b-cholanoic acid
Homo sapiens, Harmonizome dataset HMDB Metabolites of Enzymes

Link: http://www.hmdb.ca/metabolites/HMDB00377
Set type: metabolite
Association: protein-metabolite associations by manual literature curation
Measurement: association by literature curation

Genes (9):
- ABCB11 (ATP binding cassette subfamily B member 11)
- ABCC3 (ATP binding cassette subfamily C member 3)
- FABP6 (fatty acid binding protein 6)
- SLC10A1 (solute carrier family 10 member 1)
- SLC10A2 (solute carrier family 10 member 2)
- SLCO1A2 (solute carrier organic anion transporter family member 1A2)
- SLCO1B1 (solute carrier organic anion transporter family member 1B1)
- SLCO1B3 (solute carrier organic anion transporter family member 1B3)
- SLCO4A1 (solute carrier organic anion transporter family member 4A1)
